Organism: Mus musculus
Source: miEAA, GO Annotations indirect mature

microRNAs (57):
- mmu-miR-106b-5p
- mmu-miR-1192
- mmu-miR-124-3p
- mmu-miR-129-5p
- mmu-miR-141-3p
- mmu-miR-145a-5p
- mmu-miR-17-5p
- mmu-miR-181a-5p
- mmu-miR-183-5p
- mmu-miR-188-5p
- mmu-miR-196a-5p
- mmu-miR-196b-5p
- mmu-miR-199a-5p
- mmu-miR-200a-3p
- mmu-miR-200c-3p
- mmu-miR-206-3p
- mmu-miR-20a-5p
- mmu-miR-2136
- mmu-miR-223-3p
- mmu-miR-23a-3p
- mmu-miR-23b-3p
- mmu-miR-297a-5p
- mmu-miR-297b-5p
- mmu-miR-297c-5p
- mmu-miR-3059-5p
- mmu-miR-31-5p
- mmu-miR-324-3p
- mmu-miR-329-3p
- mmu-miR-335-3p
- mmu-miR-338-3p
- mmu-miR-340-5p
- mmu-miR-344d-3p
- mmu-miR-344e-3p
- mmu-miR-3471
- mmu-miR-362-3p
- mmu-miR-362-5p
- mmu-miR-410-3p
- mmu-miR-425-5p
- mmu-miR-466d-5p
- mmu-miR-466f-3p
- mmu-miR-466i-5p
- mmu-miR-466k
- mmu-miR-466l-3p
- mmu-miR-466l-5p
- mmu-miR-466q
- mmu-miR-467f
- mmu-miR-494-3p
- mmu-miR-495-3p
- mmu-miR-544-5p
- mmu-miR-590-3p
- mmu-miR-669c-3p
- mmu-miR-669e-5p
- mmu-miR-669f-3p
- mmu-miR-675-3p
- mmu-miR-758-3p
- mmu-miR-7b-5p
- mmu-miR-9-5p

microRNA set: membranous septum morphogenesis (GO:0003149)
